Organism: Candidozyma auris
Source: Gene Ontology annotations
Aspect: biological process
Evidence codes: IEA electronic annotation

Genes annotated directly (1):
- B9J08_003878: acts upstream of or within, IEA

Further genes annotated to more specific terms (4):
B9J08_001297, B9J08_001868, B9J08_002497, B9J08_002829

GO term: regulation of mitotic spindle elongation
Any process that modulates the frequency, rate or extent of the cell cycle process in which the distance is lengthened between poles of the mitotic spindle.
Identifier: GO:0032888
Parent terms: is a regulation of spindle elongation; part of regulation of mitotic sister chromatid segregation
Regulates: regulates mitotic spindle elongation
Child terms with annotated genes: regulation of mitotic spindle elongation (spindle phase three) (1); negative regulation of mitotic spindle elongation (1); positive regulation of mitotic spindle elongation (2)
